Phenotype: RAB-11 recycling endosome localization variant
Species: Caenorhabditis elegans
Database: WormBase phenotype annotations
Description: Any variation in the subcellular localization of membrane bound organelles, known as recycling endosomes, positive for the RAB protein RAB-11, that traffic material from early endosomes back to the plasma membrane of the cell, thereby recycling recently endocytosed material to be reused at the plasma membrane.
Identifier: WBPhenotype:0002107
Parent terms: is a recycling endosome localization variant

Genes whose perturbation gives this phenotype (211):
- ran-1: (RNAi) WBPaper00041129
- dhc-1 (Dynein heavy chain, cytoplasmic): (RNAi) WBPaper00041129
- ints-1: (RNAi) WBPaper00041129
- let-805: (RNAi) WBPaper00041129
- his-5: (RNAi) WBPaper00041129
- tba-1: (RNAi) WBPaper00041129
- K08F9.3 (GH18 domain-containing protein): (RNAi) WBPaper00041129
- mrpl-11: (RNAi) WBPaper00041129
- Y19D2B.1: (RNAi) WBPaper00041129
- ZC262.7: (RNAi) WBPaper00041129
- rab-7: (RNAi) WBPaper00041129
- R04F11.2: (RNAi) WBPaper00041129
- cni-1: (RNAi) WBPaper00041129
- unc-32: (RNAi) WBPaper00041129
- ntl-2.1: (RNAi) WBPaper00041129
- his-20: (RNAi) WBPaper00041129
- tba-2: (RNAi) WBPaper00041129
- lpin-1: (RNAi) WBPaper00041129
- vha-10 (putative V-type proton ATPase subunit G): (RNAi) WBPaper00041129
- vha-17: (RNAi) WBPaper00041129
- Y49E10.21: (RNAi) WBPaper00041129
- his-19: (RNAi) WBPaper00041129
- gon-1: (RNAi) WBPaper00041129
- sec-24.2: (RNAi) WBPaper00041129
- E03H4.8 (COPA/B second beta-propeller domain-containing protein): (RNAi) WBPaper00041129
- his-8: (RNAi) WBPaper00041129
- syf-1: (RNAi) WBPaper00041129
- his-40: (RNAi) WBPaper00041129
- his-51: (RNAi) WBPaper00041129
- ist-1 (IRS-type PTB domain-containing protein): (RNAi) WBPaper00041129
- his-65: (RNAi) WBPaper00041129
- dyci-1: (RNAi) WBPaper00041129
- fat-6: (RNAi) WBPaper00041129
- atp-3: (RNAi) WBPaper00041129
- flh-3 (FLYWCH transcription factor 3): (RNAi) WBPaper00041129
- cht-6: (RNAi) WBPaper00041129
- F47B10.9: (RNAi) WBPaper00041129
- arf-5: (RNAi) WBPaper00041129
- ced-10: (RNAi) WBPaper00041129
- eif-3.G: (RNAi) WBPaper00041129
- his-54: (RNAi) WBPaper00041129
- lis-1: (RNAi) WBPaper00041129
- M117.3: (RNAi) WBPaper00041129
- his-4 (Histone H2B 2): (RNAi) WBPaper00041129
- pbo-1 (EF-hand domain-containing protein): (RNAi) WBPaper00048801
- sek-3: (RNAi) WBPaper00041129
- dlc-1: (RNAi) WBPaper00041129
- cap-2: (RNAi) WBPaper00041129
- vha-12: (RNAi) WBPaper00041129
- his-49: (RNAi) WBPaper00041129
- pas-6: (RNAi) WBPaper00041129
- tba-4: (RNAi) WBPaper00041129
- arp-1: (RNAi) WBPaper00041129
- gldi-4 (ZZ-type domain-containing protein): (RNAi) WBPaper00041129
- atp-1: (RNAi) WBPaper00041129
- chil-11: (RNAi) WBPaper00041129
- cct-4: (RNAi) WBPaper00041129
- vps-32.1: (RNAi) WBPaper00041129
- his-69: (RNAi) WBPaper00041129
- his-45: (RNAi) WBPaper00041129
- rpl-35A: (RNAi) WBPaper00041129
- algn-11: (RNAi) WBPaper00041129
- rfip-1: (RNAi) WBPaper00041129
- spl-1: (RNAi) WBPaper00041129
- rpn-8: (RNAi) WBPaper00041129
- his-3: (RNAi) WBPaper00041129
- dlk-1: (RNAi) WBPaper00041129
- tnt-2: (RNAi) WBPaper00041129
- C32D5.11: (RNAi) WBPaper00041129
- mrpl-4: (RNAi) WBPaper00041129
- syx-18: (RNAi) WBPaper00041129
- his-2: (RNAi) WBPaper00041129
- F53E2.2: (RNAi) WBPaper00041129
- rpt-6: (RNAi) WBPaper00041129
- nud-1: (RNAi) WBPaper00041129
- vps-28: (RNAi) WBPaper00041129
- his-21: (RNAi) WBPaper00041129
- par-3: (RNAi) WBPaper00041129
- T24B8.7: (RNAi) WBPaper00041129
- vha-8: (RNAi) WBPaper00041129
- nstp-2: (RNAi) WBPaper00041129
- K08F9.1: (RNAi) WBPaper00041129
- his-22: (RNAi) WBPaper00041129
- gbf-1: (RNAi) WBPaper00041129
- pbs-5 (Proteasome subunit pbs-5): (RNAi) WBPaper00041129
- Y71H2AL.2: (RNAi) WBPaper00048801
- paa-1: (RNAi) WBPaper00041129
- rpl-3 (Large ribosomal subunit protein uL3): (RNAi) WBPaper00041129
- wdr-62: (RNAi) WBPaper00041129
- cdc-42: (RNAi) WBPaper00041129
- nud-2 (Protein nud-2): (RNAi) WBPaper00041129
- nrd-1: (RNAi) WBPaper00041129
- his-18: (RNAi) WBPaper00041129
- his-47: (RNAi) WBPaper00041129
- his-38: (RNAi) WBPaper00041129
- pkc-3 (Protein kinase C-like 3): (RNAi) WBPaper00041129
- eif-2Bepsilon: (RNAi) WBPaper00041129
- mdmh-35: (RNAi) WBPaper00041129
- vha-2: (RNAi) WBPaper00041129
- rho-1: (RNAi) WBPaper00041129
- rps-15A: (RNAi) WBPaper00041129
- sna-3: (RNAi) WBPaper00041129
- aps-1: (RNAi) WBPaper00041129
- F17E9.3: (RNAi) WBPaper00041129
- his-17: (RNAi) WBPaper00041129
- rps-9 (Small ribosomal subunit protein uS4): (RNAi) WBPaper00041129
- vha-9: (RNAi) WBPaper00041129
- rpt-3: (RNAi) WBPaper00041129
- rps-2 (Small ribosomal subunit protein uS5): (RNAi) WBPaper00041129
- vars-1: (RNAi) WBPaper00041129
- his-57 (Histone H2A): (RNAi) WBPaper00041129
- snr-1 (Small nuclear ribonucleoprotein Sm D3): (RNAi) WBPaper00041129
- his-33: (RNAi) WBPaper00041129
- vtip-1: (RNAi) WBPaper00041129
- vha-15: (RNAi) WBPaper00041129
- cct-2: (RNAi) WBPaper00041129
- dyrb-1: (RNAi) WBPaper00041129
- sec-20 (Sec20 C-terminal domain-containing protein): (RNAi) WBPaper00041129
- npp-26: (RNAi) WBPaper00041129
- W03C9.5: (RNAi) WBPaper00041129
- his-52: (RNAi) WBPaper00041129
- R53.4: (RNAi) WBPaper00041129
- par-1: (RNAi) WBPaper00041129
- his-63: (RNAi) WBPaper00041129
- smgl-1: (RNAi) WBPaper00041129
- hel-1 (Spliceosome RNA helicase DDX39B homolog): (RNAi) WBPaper00041129
- exoc-8: (RNAi) WBPaper00041129
- F37B12.3: (RNAi) WBPaper00041129
- snr-4: (RNAi) WBPaper00041129
- nstp-10: (RNAi) WBPaper00041129
- pars-1: (RNAi) WBPaper00041129
- tbb-2: (RNAi) WBPaper00041129
- iars-1: (RNAi) WBPaper00041129
- rpl-10L: (RNAi) WBPaper00041129
- his-27: (RNAi) WBPaper00041129
- pas-5: (RNAi) WBPaper00041129
- his-39: (RNAi) WBPaper00041129
- R12E2.17: (RNAi) WBPaper00041129
- sptl-1: (RNAi) WBPaper00041129
- phy-2: (RNAi) WBPaper00041129
- vps-24: (RNAi) WBPaper00041129
- pbs-3: (RNAi) WBPaper00041129
- vha-20: (RNAi) WBPaper00041129
- algn-13: (RNAi) WBPaper00041129
- uso-1: (RNAi) WBPaper00041129
- ykt-6: (RNAi) WBPaper00041129
- par-6: (RNAi) WBPaper00041129
- pod-2: (RNAi) WBPaper00041129
- arp-11: (RNAi) WBPaper00041129
- his-6: (RNAi) WBPaper00041129
- gei-4: (RNAi) WBPaper00041129
- ostd-1: (RNAi) WBPaper00041129
- toe-1: (RNAi) WBPaper00041129
- etr-1: (RNAi) WBPaper00041129
- T23B3.8: (RNAi) WBPaper00041129
- his-55: (RNAi) WBPaper00041129
- rpl-11.1: (RNAi) WBPaper00041129
- pbs-4: (RNAi) WBPaper00041129
- his-30: (RNAi) WBPaper00041129
- cct-7: (RNAi) WBPaper00041129
- vha-5: (RNAi) WBPaper00041129
- vha-4: (RNAi) WBPaper00041129
- snr-2: (RNAi) WBPaper00041129
- vha-6: (RNAi) WBPaper00041129
- rpl-22: (RNAi) WBPaper00041129
- par-5: (RNAi) WBPaper00041129
- his-50: (RNAi) WBPaper00041129
- W09H1.4: (RNAi) WBPaper00041129
- Y17G7B.18: (RNAi) WBPaper00041129
- cct-5: (RNAi) WBPaper00041129
- ulp-2: (RNAi) WBPaper00041129
- cchl-1: (RNAi) WBPaper00041129
- snr-6: (RNAi) WBPaper00041129
- rpn-3 (26S proteasome non-ATPase regulatory subunit 3): (RNAi) WBPaper00041129
- hars-1: (RNAi) WBPaper00041129
- F10E7.9: (RNAi) WBPaper00041129
- dnc-1 (Dynactin subunit 1;Dynein associated protein domain-containing protein): (RNAi) WBPaper00041129
- C37C3.2: (RNAi) WBPaper00041129
- F49C12.12: (RNAi) WBPaper00041129
- his-53: (RNAi) WBPaper00041129
- rpt-4: (RNAi) WBPaper00041129
- tbb-1: (RNAi) WBPaper00041129
- dnc-2: (RNAi) WBPaper00041129
- vha-13: (RNAi) WBPaper00041129
- W09D10.5: (RNAi) WBPaper00041129
- cap-1: (RNAi) WBPaper00041129
- syx-5: (RNAi) WBPaper00041129
- hpo-11: (RNAi) WBPaper00041129
- his-1: (RNAi) WBPaper00041129
- his-73: (RNAi) WBPaper00041129
- fat-7: (RNAi) WBPaper00041129
- pab-1: (RNAi) WBPaper00041129
- let-92: (RNAi) WBPaper00041129
- T05H4.4: (RNAi) WBPaper00041129
- dylt-1: (RNAi) WBPaper00041129
- rpn-6.1: (RNAi) WBPaper00041129
- tufm-2: (RNAi) WBPaper00041129
- snr-5 (putative small nuclear ribonucleoprotein F): (RNAi) WBPaper00041129
- his-28: (RNAi) WBPaper00041129
- alh-6: (RNAi) WBPaper00041129
- his-37: (RNAi) WBPaper00041129
- rab-10: (RNAi) WBPaper00041129
- try-3: (RNAi) WBPaper00041129
- unc-116: (RNAi) WBPaper00041129
- his-7: (RNAi) WBPaper00041129
- unc-60: (RNAi) WBPaper00041129
- C46H11.2: (RNAi) WBPaper00041129
- vps-20 (Charged multivesicular body protein 6): (RNAi) WBPaper00041129
- cct-1: (RNAi) WBPaper00041129
- rpl-5: (RNAi) WBPaper00041129
- his-62: (RNAi) WBPaper00041129
